Disease: Inflammatory breast cancer
Species: Homo sapiens
Database: Orphanet rare diseases and associated genes
Identifier: ORPHA:694963
Parent terms: is a Rare malignant breast tumor

Associated genes (2):
- BRCA1 (BRCA1 DNA repair associated): major susceptibility factor, PMID:34445631
- BRCA2 (BRCA2 DNA repair associated): major susceptibility factor, PMID:34445631
